microRNA set: CDK19
Species: Homo sapiens
Database: miEAA, miRTarBase mature

microRNAs (59):
hsa-miR-106a-3p, hsa-miR-10a-5p, hsa-miR-122-5p, hsa-miR-128-3p, hsa-miR-130a-3p, hsa-miR-130b-3p, hsa-miR-148a-3p, hsa-miR-148b-3p, hsa-miR-152-3p, hsa-miR-1827, hsa-miR-18a-5p, hsa-miR-19b-3p, hsa-miR-20a-5p, hsa-miR-21-5p, hsa-miR-26b-5p, hsa-miR-301a-3p, hsa-miR-301b-3p, hsa-miR-3198, hsa-miR-3202, hsa-miR-335-5p, hsa-miR-34b-3p, hsa-miR-3614-5p, hsa-miR-3666, hsa-miR-3689d, hsa-miR-373-3p,
hsa-miR-377-5p, hsa-miR-382-3p, hsa-miR-3929, hsa-miR-4276, hsa-miR-4295, hsa-miR-4309, hsa-miR-4478, hsa-miR-4533, hsa-miR-454-3p, hsa-miR-4649-3p, hsa-miR-4671-3p, hsa-miR-4722-5p, hsa-miR-4768-3p, hsa-miR-485-5p, hsa-miR-490-3p, hsa-miR-504-3p, hsa-miR-526b-5p, hsa-miR-548aj-5p, hsa-miR-548f-5p, hsa-miR-548g-5p, hsa-miR-548p, hsa-miR-548x-5p, hsa-miR-6086, hsa-miR-619-3p, hsa-miR-6500-3p,
hsa-miR-665, hsa-miR-6808-5p, hsa-miR-6851-5p, hsa-miR-6880-5p, hsa-miR-6884-5p, hsa-miR-6893-5p, hsa-miR-7160-5p, hsa-miR-7847-3p, hsa-miR-940
